Organism: Homo sapiens
Source: Enrichr library ENCODE and ChEA Consensus TFs from ChIP-X
Set type: target genes near binding peaks of a transcription factor in ChIP experiments

Genes (332):
AARS1, AARS2, ABCC5, ACO2, ACP2, ACTR3B, ACTR8, ADGRL3, AHI1, AKT1S1, ALG3, ANAPC1, AP2B1, AP3D1, ARF4, ATF7IP, ATG14, ATP13A1, ATP5MF, ATP6V0A1, BABAM1, BAD, BNIP1, BRIP1, BRIX1,
C1orf174, C7orf25, C9orf72, CAMLG, CAPN8, CAPRIN1, CAPZA1, CCDC117, CCDC124, CCDC142, CCDC167, CCDC174, CCDC25, CCDC43, CD244, CDIN1, CENPL, CEP250, CERT1, CHCHD2, CHD2, CHFR, CIPC, CLPB, COG4,
COPZ1, COQ6, COQ9, COX10, CPEB4, CSTF2T, CTIF, CUEDC2, CXXC1, DAXX, DCN, DCTN4, DDX47, DEDD, DEPTOR, DESI2, DHPS, DIAPH1, DIDO1, DMAC2, DNAH17, DNAJC11, DNAJC8, DNLZ, DNMT3A,
DOHH, DPAGT1, DTNB, E2F3, ECH1, EEF1A1, EEF1E1, EHD3, EIF2B5, EIF3B, EMC6, EXD2, EXOC7, EXOSC2, FABP12, FAM204A, FANCB, FARS2, FARSA, FBXL19, FBXO36, FEM1A, FIG4, FKBP6, FNBP4,
FPGS, FUZ, GATB, GBA1, GK5, GPATCH3, GPATCH4, GPN1, GRAMD1B, GRWD1, GTF2H3, GTF3C6, HACD2, HEMK2, HSF1, HSPBP1, IFT43, ING4, INO80B, INTU, KAT8, KATNB1, KDM3A, KDM5C, KHDC4,
KIAA0319L, KLHL41, KNL1, KNSTRN, KPTN, KRT36, KRT86, LAMC1, LARS2, LEMD2, LIN52, LIN9, LNPEP, LSM7, MACF1, MAP1LC3B, MAP2K5, MAU2, MCM5, MED1, METAP1D, METTL16, MIX23, MORF4L1, MOSPD3,
MPC2, MROH1, MRPL11, MRPL19, MRPL21, MRPL36, MRPL46, MRPS11, MRPS14, MRPS15, MRPS18A, MRPS27, MRPS7, MTF2, MTMR10, MTX3, MYD88, MYNN, N4BP1, NAA15, NAA60, NACA, NAGPA, NARF, NDUFA2,
NDUFA3, NDUFAF8, NDUFB8, NDUFS7, NELFA, NFE2L1, NGDN, NMT1, NUP35, OARD1, OSBPL11, OXA1L, PCGF1, PCIF1, PDS5B, PDSS2, PEPD, PFDN6, PIAS4, PICK1, PIK3C3, PLOD3, PNISR, PNPLA6, PPP1R10,
PPP1R21, PPP4R3B, PRDX3, PRKCSH, PRMT7, PRORP, PRPF38B, PRPSAP1, PRR14, PSMB5, PSMC5, PSMD1, PSMD7, PTBP1, PTK2, PTMA, PTPA, PTRH1, RAB1B, RABL3, RAD51B, RBFOX2, RBM8A, RPA2, RPF1,
RPF2, RPL13A, RPL18, RPL34, RPL4, RPP30, RPS27, RPS28, RPTOR, RPUSD4, RRM1, RRP15, RSPRY1, SARS2, SART3, SCYL3, SDF4, SDHC, SEC23B, SEC23IP, SET, SFSWAP, SH3BP5L, SIRT2, SLC25A26,
SLC39A9, SLC68A1, SLIRP, SLX4IP, SMCR8, SMIM11, SMNDC1, SMYD5, SNORD43, SNRNP35, SNW1, SNX4, SP1, SPATS2, SPC24, SPRYD4, STUB1, SUPT7L, SUV39H2, TAB1, TAF5, TAF6, TAF8, TAOK2, THAP1,
THAP3, THRA, TIMM21, TM9SF4, TMED10, TMED9, TMEM101, TMEM94, TNRC6B, TOPORS, TOR1A, TP53, TPGS1, TRIR, TRPM8, TSC1, TSR1, TSSK6, TTC27, TXNDC15, TYW2, UBA52, UBB, UBE3B, UFC1,
UQCRB, UQCRC1, URM1, USE1, USF1, VPS11, VPS35L, VPS50, VPS52, WBP1L, WDR18, WDR46, WDR48, WDR82, YARS2, YWHAE, YWHAZ, ZBTB17, ZBTB40, ZC3H11A, ZCCHC4, ZCWPW1, ZFP37, ZNF143, ZNF175,
ZNF207, ZNF260, ZNF518A, ZNF563, ZNF689, ZNF878, ZNHIT3

Set: YY1_CHEA
